Organism: Mus musculus
Source: miEAA, GO Annotations indirect mature

microRNAs (125):
- mmu-miR-5119
- mmu-miR-466m-3p
- mmu-miR-194-5p
- mmu-miR-212-5p
- mmu-miR-466a-5p
- mmu-miR-679-3p
- mmu-miR-370-3p
- mmu-miR-15a-5p
- mmu-miR-324-3p
- mmu-miR-466d-5p
- mmu-miR-126a-5p
- mmu-miR-1198-5p
- mmu-miR-1897-3p
- mmu-miR-698-3p
- mmu-miR-694
- mmu-miR-301b-3p
- mmu-miR-26a-5p
- mmu-miR-760-5p
- mmu-miR-339-5p
- mmu-miR-466o-3p
- mmu-miR-329-3p
- mmu-miR-196b-5p
- mmu-miR-149-5p
- mmu-miR-666-3p
- mmu-miR-139-5p
- mmu-miR-1931
- mmu-miR-466i-5p
- mmu-miR-3473a
- mmu-miR-1199-5p
- mmu-miR-467f
- mmu-miR-343
- mmu-miR-466f-3p
- mmu-miR-342-3p
- mmu-miR-1195
- mmu-miR-466k
- mmu-miR-3102-3p
- mmu-miR-340-5p
- mmu-miR-99b-5p
- mmu-miR-1839-5p
- mmu-miR-410-3p
- mmu-miR-1894-5p
- mmu-miR-181a-5p
- mmu-miR-466l-5p
- mmu-miR-743b-5p
- mmu-miR-30e-5p
- mmu-miR-3473c
- mmu-miR-5135
- mmu-miR-541-5p
- mmu-miR-1896
- mmu-miR-25-3p
- mmu-let-7b-5p
- mmu-miR-344e-3p
- mmu-miR-362-3p
- mmu-miR-34b-5p
- mmu-miR-136-5p
- mmu-miR-466f
- mmu-miR-466l-3p
- mmu-miR-206-3p
- mmu-miR-1187
- mmu-miR-804
- mmu-miR-425-5p
- mmu-miR-1955-3p
- mmu-miR-363-3p
- mmu-miR-188-5p
- mmu-miR-17-5p
- mmu-miR-9-5p
- mmu-miR-466e-5p
- mmu-miR-377-3p
- mmu-miR-185-5p
- mmu-miR-297c-5p
- mmu-miR-375-3p
- mmu-miR-3097-3p
- mmu-miR-223-3p
- mmu-miR-344d-3p
- mmu-miR-92a-3p
- mmu-miR-181b-5p
- mmu-miR-3082-5p
- mmu-miR-297b-5p
- mmu-miR-706
- mmu-miR-759
- mmu-miR-669f-3p
- mmu-miR-369-3p
- mmu-miR-92b-3p
- mmu-miR-1a-3p
- mmu-miR-1964-5p
- mmu-miR-27a-5p
- mmu-miR-3065-5p
- mmu-miR-3113-5p
- mmu-miR-196a-5p
- mmu-miR-758-3p
- mmu-miR-297a-5p
- mmu-miR-10b-5p
- mmu-miR-5114
- mmu-miR-212-3p
- mmu-miR-675-3p
- mmu-miR-129-5p
- mmu-miR-466i-3p
- mmu-miR-875-3p
- mmu-miR-155-5p
- mmu-miR-34b-3p
- mmu-miR-741-3p
- mmu-miR-1933-3p
- mmu-miR-331-5p
- mmu-miR-32-5p
- mmu-miR-466p-5p
- mmu-miR-374c-5p
- mmu-miR-709
- mmu-miR-466f-5p
- mmu-miR-362-5p
- mmu-miR-132-3p
- mmu-miR-10a-5p
- mmu-miR-674-5p
- mmu-miR-367-3p
- mmu-miR-1192
- mmu-miR-24-3p
- mmu-miR-124-3p
- mmu-miR-882
- mmu-miR-665-3p
- mmu-miR-190a-5p
- mmu-miR-717
- mmu-miR-3473d
- mmu-miR-3089-5p
- mmu-miR-511-3p
- mmu-miR-495-3p
- mmu-miR-434-3p

microRNA set: ribosome binding (GO:0043022)
